Wnt signaling pathway (GO:0016055)
Drosophila melanogaster, FlyEnrichr library GO Biological Process GeneRIF Predicted zscore

Set type: genes predicted for the term from their co-expression with genes already linked to it

Genes (15):
Ino80 pod1 fs(1)h Mi-2 Wnt5 Polr2A Lam Nup153 nito cos Chro XNP pzg jumu Cap-D2
